Organism: Caenorhabditis elegans
Source: WormEnrichr library Coexpression Predicted GO Biological Process 2018
Set type: genes predicted for the term from their co-expression with genes already linked to it

Genes (139):
act-5, acy-1, alp-1, apl-1, apm-1, aqp-7, asb-2, asg-2, asp-13, avr-14, bas-1, bus-24, C14H10.3, C18B2.5, cal-5, cdd-1, ceh-18, clip-1, cmd-1, crtc-1, ctsa-2, ctsa-3.1, dat-1, dbl-1, deb-1,
dhhc-2, dlk-1, dpy-31, dyc-1, eff-1, egl-15, F11E6.8, F35H10.10, faah-1, fbl-1, fkh-9, flp-16, fos-1, frm-3, fut-8, gas-1, gcp-2.1, glna-2, got-1.2, gpd-2, haf-4, haf-9, hif-1, hlh-30, iff-2,
ipp-5, jph-1, kgb-1, kin-1, kin-2, kin-20, kin-29, klf-3, klu-1, lev-11, lin-18, lon-8, mans-2, mca-2, mdh-2, mec-2, mec-5, mlc-1, mup-2, mvk-1, nac-3, nekl-3, nhr-31, nhx-2, nkb-3,
nlp-40, nspg-6, pat-12, pat-2, pcp-1, pcp-3, pept-1, pkc-2, ptb-1, ptr-23, R07E3.1, ram-2, ras-1, rcan-1, rei-2, rfip-1, rpl-11.2, rpl-23A.1, saeg-1, sams-1, sdha-1, sem-4, set-30, slc-25A10, slc-36.2,
sma-5, snf-11, snf-3, sng-1, snt-1, soc-2, sqst-2, svh-2, T01D1.4, tag-343, tax-6, tnc-2, tni-4, tnt-4, tpa-1, trak-1, tsp-15, twk-18, twk-8, unc-15, unc-17, unc-36, unc-43, unc-87, unc-9,
unc-96, vha-10, vha-12, vha-14, vha-16, vha-17, vha-20, vha-4, vha-5, wah-1, Y32F6A.4, Y47G6A.19, ZC434.9, zipt-13

Gene list: proton transport (GO:0015992)
